Organism: Candidozyma auris
Source: Gene Ontology annotations
Aspect: molecular function
Evidence codes: IEA electronic annotation

Genes annotated directly (1):
- B9J08_000127: enables, IEA

GO term: ferredoxin-NAD+ reductase activity
Catalysis of the reaction: 2 reduced [2Fe-2S]-[ferredoxin] + NAD+ + H+ = 2 oxidized [2Fe-2S]-[ferredoxin] + NADH.
Identifier: GO:0008860
Synonyms: ferredoxin-NAD reductase activity
Parent terms: is a ferredoxin-[NAD(P)H] reductase activity
